GO term: condensed chromosome
Species: Sus scrofa
Database: Gene Ontology annotations
Description: A highly compacted molecule of DNA and associated proteins resulting in a cytologically distinct structure.
Identifier: GO:0000793
Parent terms: is a chromosome
Child terms with annotated genes: condensed chromosome, centromeric region (123); condensed nuclear chromosome (55); Smc5-Smc6 complex (5)
Aspect: cellular component
Evidence codes: IBA biological aspect of ancestor; IEA electronic annotation; ISS sequence or structural similarity

Genes annotated directly (6):
- BANF1 (barrier to autointegration nuclear assembly factor 1): is active in, IBA; IEA
- FANCD2 (FA complementation group D2): is active in, IBA | located in, IEA
- GTF2B (general transcription factor IIB): is active in, IEA
- HMGB1 (high mobility group box 1): located in, ISS
- HMGB2 (high mobility group box 2): located in, IEA; ISS
- SMC2 (structural maintenance of chromosomes 2): is active in, IBA | located in, IEA

Genes annotated directly: located in, IEA (13):
- TOP2A (DNA topoisomerase II alpha)
- CDK2 (cyclin dependent kinase 2)
- AKAP8 (A-kinase anchoring protein 8)
- SMARCA5 (SWI/SNF related, matrix associated, actin dependent regulator of chromatin, subfamily a, member 5)
- MSH4 (mutS homolog 4)
- NEK2 (NIMA related kinase 2)
- REC8 (REC8 meiotic recombination protein)
- RIF1 (replication timing regulatory factor 1)
- BAZ1B (bromodomain adjacent to zinc finger domain 1B)
- RPA1 (replication protein A1)
- NCAPD2 (non-SMC condensin I complex subunit D2)
- BRCA1 (BRCA1 DNA repair associated)
- LIG4 (DNA ligase 4)

Genes annotated directly: is active in, IBA (4):
MKI67, CDCA2, BANF2, A0A287ADF8

Further genes annotated to more specific terms (168):
A0A287AFW9, A0A287B5T7, A0A287BKF7, A0A4X1U928, A0A5G2R093, A0A8W4FKF4, A0A8W4FM65, AHCTF1, ANAPC16, APC, ATRX, AURKA, AURKB, BIRC5, BLM, BRCA2, BRD4, BUB1, BUB1B, BUB3, C1H14orf39, CCNB1IP1, CDC20, CDT1, CDX2,
CENPA, CENPB, CENPC, CENPE, CENPF, CENPH, CENPI, CENPK, CENPL, CENPM, CENPN, CENPO, CENPP, CENPQ, CENPS, CENPT, CENPU, CENPV, CENPW, CEP192, CHEK1, CHMP1A, CHMP2A, CHMP2B, CHMP4A,
CHMP5, CHMP6, CKAP5, CLASP1, DCTN1, DMC1, DNMT3L, DSN1, DYNC1I1, DYNC1LI1, DYNC1LI2, F2Z5K9, FBXO28, FIRRM, FKBP6, H2AX, H3-3A, HJURP, HORMAD1, HORMAD2, HSF1, HUS1, IHO1, INCENP, KASH5,
KAT2B, KAT5, KIF18A, KIF2C, KMT5C, KNSTRN, LOC102165761, LRPPRC, LRWD1, MAD1L1, MAD2L1, MEAF6, MEI4, MEIKIN, MIS12, MTBP, NCAPD3, NCAPG2, NDC80, NOL6, NSL1, NSMCE1, NSMCE2, NSMCE4A, NUF2,
NUP107, NUP133, NUP37, NUP98, ORC2, PAFAH1B1, PHF2, PLK1, PLK3, PLK5, PMF1, PPP1R12A, PRODH2, PRP4K, PSEN1, PSEN2, PSMC3IP, RAD1, RAD21, RAD50, RAD9A, RAD9B, RANGAP1, RASSF2, RCC1,
RRS1, SGO1, SGO2, SHOC1, SIN3A, SKA1, SKA2, SKA3, SMC1A, SMC1B, SMC3, SMC4, SMC5, SMC6, SPAG5, SPC24, SPC25, SPDL1, SS18L1, STAG3, SUGT1, SYCE1, SYCE1L, SYCE2, SYCE3,
SYCP1, SYCP2, SYCP2L, SYCP3, TEX11, TEX12, TEX14, TOPBP1, TP53BP1, TRAPPC12, TUBG2, WAPL, XPO1, ZNF207, ZNF276, ZW10, ZWILCH, ZWINT
